GO term: 5'-deoxynucleotidase activity
Species: Schizosaccharomyces pombe
Database: Gene Ontology annotations
Description: Catalysis of the reaction: a 2'-deoxyribonucleoside 5'-phosphate + H2O = a 2'-deoxyribonucleoside + phosphate.
Identifier: GO:0002953
Parent terms: is a 5'-nucleotidase activity
Aspect: molecular function
Evidence codes: IBA biological aspect of ancestor; IEA electronic annotation; ISS sequence or structural similarity

Genes annotated directly (1):
- hdd1 (metal-dependent HD domain-containing phosphohydrolase): enables, IEA; ISS; IBA
